Organism: Homo sapiens
Source: Harmonizome dataset Rummagene Transcription Factor Associations 2026
Set type: transcription factor
Association: gene-transcription factor associations from automated text-mining of biomedical literature
Measurement: association by text-mining

Genes (43):
- ZNF540 (zinc finger protein 540)
- ZNF543 (zinc finger protein 543)
- ZNF546 (zinc finger protein 546)
- ZNF548 (zinc finger protein 548)
- ZNF558 (zinc finger protein 558)
- ZNF559 (zinc finger protein 559)
- ZNF574 (zinc finger protein 574)
- ZNF577 (zinc finger protein 577)
- ZNF580 (zinc finger protein 580)
- ZNF587 (zinc finger protein 587)
- ZNF587B (zinc finger protein 587B)
- ZNF593 (zinc finger protein 593)
- ZNF595 (zinc finger protein 595)
- ZNF596 (zinc finger protein 596)
- ZNF598 (zinc finger protein 598, E3 ubiquitin ligase)
- ZNF605 (zinc finger protein 605)
- ZNF622 (zinc finger protein 622)
- ZNF623 (zinc finger protein 623)
- ZNF624 (zinc finger protein 624)
- ZNF628 (zinc finger protein 628)
- ZNF638 (zinc finger protein 638)
- ZNF639 (zinc finger protein 639)
- ZNF654 (zinc finger protein 654)
- ZNF662 (zinc finger protein 662)
- ZNF664 (zinc finger protein 664)
- ZNF668 (zinc finger protein 668)
- ZNF676 (zinc finger protein 676)
- ZNF677 (zinc finger protein 677)
- ZNF687 (zinc finger protein 687)
- ZNF69 (zinc finger protein 69)
- ZNF691 (zinc finger protein 691)
- ZNF692 (zinc finger protein 692)
- ZNF7 (zinc finger protein 7)
- ZNF700 (zinc finger protein 700)
- ZNF707 (zinc finger protein 707)
- ZNF710 (zinc finger protein 710)
- ZNF711 (ZFX family zinc finger ZNF711)
- ZNF721 (zinc finger protein 721)
- ZNF723 (zinc finger protein 723)
- ZNF730 (zinc finger protein 730)
- ZNF75A (zinc finger protein 75A)
- ZNF76 (zinc finger protein 76)
- ZNF768 (zinc finger protein 768)

Set: PMC12211054-spectrum.00100-25-s0002.pdf-49-ZNF540_ZNF540
Study: PMC12211054
